# Human betaherpesvirus 6A envelope glycoprotein UL33 (gene: U12)

Organism: Homo sapiens
Source: Enrichr library Virus-Host PPI P-HIPSTer 2020
Set type: human proteins that interact, or are predicted to interact, with a virus or viral protein
Resource: http://phipster.org/

Genes (37):
- PLS3 (plastin 3)
- RAD23B (RAD23 nucleotide excision repair protein B)
- YWHAG (tyrosine 3-monooxygenase/tryptophan 5-monooxygenase activation protein gamma)
- YWHAQ (tyrosine 3-monooxygenase/tryptophan 5-monooxygenase activation protein theta)
- CTNNB1 (catenin beta 1)
- CSNK2A1 (casein kinase 2 alpha 1)
- HSPA8 (heat shock protein family A (Hsp70) member 8)
- ATM (ATM serine/threonine kinase)
- OPRL1 (opioid related nociceptin receptor 1)
- APP (amyloid beta precursor protein)
- SRC (SRC proto-oncogene, non-receptor tyrosine kinase)
- MDM2 (MDM2 proto-oncogene)
- VARS1 (valyl-tRNA synthetase 1)
- HSPA4 (heat shock protein family A (Hsp70) member 4)
- GRB2 (growth factor receptor bound protein 2)
- BAG3 (BAG cochaperone 3)
- ADRB2 (adrenoceptor beta 2)
- MPP7 (MAGUK p55 scaffold protein 7)
- YWHAH (tyrosine 3-monooxygenase/tryptophan 5-monooxygenase activation protein eta)
- STAT3 (signal transducer and activator of transcription 3)
- GSK3B (glycogen synthase kinase 3 beta)
- TRIM28 (tripartite motif containing 28)
- STAT1 (signal transducer and activator of transcription 1)
- HSPA5 (heat shock protein family A (Hsp70) member 5)
- YWHAE (tyrosine 3-monooxygenase/tryptophan 5-monooxygenase activation protein epsilon)
- DRD3 (dopamine receptor D3)
- EP300 (EP300 lysine acetyltransferase)
- YWHAB (tyrosine 3-monooxygenase/tryptophan 5-monooxygenase activation protein beta)
- BRCA1 (BRCA1 DNA repair associated)
- CCR5 (C-C motif chemokine receptor 5)
- FN1 (fibronectin 1)
- YWHAZ (tyrosine 3-monooxygenase/tryptophan 5-monooxygenase activation protein zeta)
- ARHGEF4 (Rho guanine nucleotide exchange factor 4)
- ESR1 (estrogen receptor 1)
- CUL3 (cullin 3)
- SFN (stratifin)
- CDK2 (cyclin dependent kinase 2)
